protein kinase inhibitor activity
Candidozyma auris, Gene Ontology annotations

Binds to and stops, prevents or reduces the activity of a protein kinase.

Identifier: GO:0004860
Parent terms: is a kinase inhibitor activity; is a protein kinase regulator activity
Aspect: molecular function
Evidence codes: IEA electronic annotation

Genes annotated directly (1):
- B9J08_003206: enables, IEA
